# ZHX1 (zinc fingers and homeoboxes 1)

Organism: Homo sapiens
Source: ChEA3 tissue library, upper GI
Content: genes co-expressed with the factor in samples of this tissue

Co-expressed genes (300):
NKX2-1 KDM1B RP11-157K17.5 CTD-2132N18.3 NIPAL2 HOOK1 RPL7AP8 MAGEA8 TBX19 SPATA16 OTX1 HOXC8 ST13P20 RP11-963H1.1 FCF1P2 NPM1P8 ZNF438 PRSS48 LDLRAD4 C8orf82 EEF1A1P30 ZNF609 SFXN3 NOL11 GRM2
RP11-385J1.3 CTD-2649C14.1 NPM1P46 H3P12 FAM135A GAPDHP2 CYP2C8 AL353662.1 U40455.1 SUPT20HL2 AC005189.6 DCDC2B RP11-136C24.3 RPS4XP4 PDE1C GLCE THSD7B TBC1D23 CSPG5 SLC10A7 ADNP2 ZNF823 TUBG1P CYP2T1P PARP1P1
RFXAP FOXN2 PRRX2 KIF25 TPT1P1 MARK2P4 PLS3 MYH4 RARS1P1 RPL36AP10 AC013267.1 RP11-341D18.6 CREB3L2 TWF1 RAC1P1 ZMYM3 IGSF3 SPATA2 GUSBP4 EPGN BORCS7-ASMT LGALSL SLC23A2 RSPO1 CLYBL
RP11-416H1.1 RPL5P35 RP3-337H4.6 RP1-97D16.1 RP11-814E24.1 SLK TEX26 AANAT TCEA1P4 JSRP1 CD109 CNTNAP3P1 RP11-456P18.2 EVA1A BTAF1 SLAMF6 RCBTB1 SETP6 IL12RB2 SHROOM2 FOXI2 FTH1P12 RPL27AP5 RP11-574M7.2 ZNF687
AC008565.1 LMTK3 BCLAF1P2 AC009237.11 ACTR3 PLA2G5 ARPP19 RP5-1107A17.2 SNRPCP11 LAGE3P1 RP1-140J1.4 CTD-2108O9.4 SNRPCP10 MRRF RPL12P10 AC006335.11 PPIAP23 HNRNPA1P16 TUBB3P1 RPL7AP14 FAM120C H2AZP4 KB-1907C4.2 CTD-2248H3.1 CCDC89
SPTSSB HMGB1P37 SLC16A2 LOXHD1 SSX2IP ADAM18 NIPSNAP2 ZNF735 ZNF142 OR1N2 CSK RP11-158I3.1 RP11-1012A1.4 SOCS5P2 MROH7 ACTN3 CFAP61 CROCC2 NOS3 NTMT1 DPH1 SDAD1 RPL21P3 SLC5A9 TPD52L1
RGS14 AF186192.5 LINGO3 ZBED10P PPP2R2C PRMT8 RP11-181C21.4 RPL22P11 MSL3B RP11-266L9.4 KRT79 SLC67A1-AS RP1-308E4.1 YPEL2 GABRB1 RP11-864G5.1 SLC25A43 C16orf78 SETP9 PNKDP1 RPL23AP38 CBX2 FTH1P15 RBM46 TTC9
PHKB RP11-267J23.4 HSPB1 HGFAC RP11-299H22.3 ENPP7P8 RPS12P24 GDF1 GDPD4 CERS3 SMIM20 ACADSB ZBED2 HMGB3P20 GRIA4 GAGE12E CRYGD RPL23AP75 TNN RP11-824M15.3 SH2B2 NXT2 ZZZ3 PGM2 MIDEAS
LRRC72 ATP13A4 UGT1A7 DNAJC11 SLC1A5 GRHL2 AC009950.1 RP11-315D13.1 SLC11A2 AC013439.4 PLSCR4 CTD-2179L22.1 PTPN23 GRP RPL7P19 RP4-535B20.2 MED29 TMEM154 BTBD19 EN2 THPO FRMD6 NOTCH2P1 PSMD14 ZNF284
CRYBG1 MTFP1 POLR2M DSG1 RPS15AP11 ZNF681 SERPINB5 RP11-307P22.1 DSG3 TPGS2 PSMC1P10 RPL18P13 KPNA4 RP11-468N14.11 MAML3 TMIE ZNF436 ZDHHC13 ZFYVE19 THEM5 DDX50 UBALD2 KCNA1 NKAPL MGA
MAP3K2 ZNF543 C17orf58 PLPP6 UNC93B6 TMEM169 KRABD1 RPL5P3 C3orf62 MAP3K1 ODR4 AC002366.3 NAT14 DSC3 AZIN1 PPIAL4G IDE NPIPA2 RPL12P20 UPF1 TMSB10P1 GOT2P2 SORCS2 KCTD9 SLC13A1
RNF169 RAVER2 SLC12A3 CENPB GPR75 DESI1 GYS2 ZNF623 AKIP1 OTUD4P1 FHIP2B NARS1 IQCC GBP6 RP11-651P23.2 NAA10 SPATA24 NDST1 EIF2S1 SLF2 TRPC5 PITPNM1 PCIF1 SAMD9 NAP1L2
